familial partial lipodystrophy type 1
Rattus norvegicus, Alliance of Genome Resources disease annotations

A familial partial lipodystrophy characterized by loss of adipose tissue that is confined to the extremities with normal or increased fat in other areas of the body.

Identifier: DOID:0070207
Synonyms: familial partial lipodystrophy, Kobberling type; familial partial lipodystrophy, Köbberling type; FPLD1
Parent terms: is a familial partial lipodystrophy
Evidence codes: IEA electronic annotation

Associated genes (1):
- Notch3 (notch receptor 3): implicated via orthology, IEA based on NOTCH3 (Hsa)
